Spondyloepimetaphyseal dysplasia, Maroteaux type
Homo sapiens, Orphanet rare diseases and associated genes

Spondyloepiphyseal dysplasia, Maroteaux type is a very rare type of spondyloepiphyseal dysplasia described in fewer than 10 patients to date and characterized clinically by dysplastic epiphyses, short stature appearing in infancy, short neck, short and stubby hands and feet, scoliosis, genu valgum, abnormal pelvis, osteoporosis and osteoarthritis.

Identifier: ORPHA:263482
Parent terms: is a Spondyloepiphyseal dysplasia and spondyloepimetaphyseal dysplasia; is a TRPV4-related bone disorder

Associated genes (1):
- TRPV4 (transient receptor potential cation channel subfamily V member 4): disease-causing germline mutation(s), PMID:20503319 PMID:24830047
